Organism: Homo sapiens
Source: Harmonizome dataset DrugBank Drug Targets
Set type: drug
Association: protein-drug associations by manual literature curation
Measurement: association by literature curation

Genes (26):
TGM1, GLS2, PFAS, KYAT1, GMPS, ASNS, TGM2, TGM7, GLS, SLC38A3, GFPT2, GATB, TGM3, TGM5, PPAT, SLC16A10, NADSYN1, SLC7A8, CAD, F13A1, CTPS1, TGM6, SLC1A5, QARS, GLUL,
TGM4

Set: L-Glutamine
An optically active form of glutamine having L-configuration. (Chemical Entities of Biological Interest Ontology, CHEBI_18050)
Link: http://www.drugbank.ca/drugs/DB00130
